# cell aggregation

Organism: Homo sapiens
Source: miEAA, miRPathDB GO Biological process mature

microRNAs (3):
hsa-miR-199a-5p, hsa-miR-4278, hsa-miR-451a
